GO term: 3'-5' DNA helicase activity
Species: Candida tropicalis MYA-3404
Database: Gene Ontology annotations
Description: Unwinding a DNA helix in the direction 5' to 3', driven by ATP hydrolysis.
Identifier: GO:0043138
Synonyms: 3' to 5' DNA helicase activity; ATP-dependent 3' to 5' DNA helicase activity; ATP-dependent 3'-5' DNA helicase activity
Parent terms: is a DNA helicase activity
Aspect: molecular function
Evidence codes: IEA electronic annotation

Genes annotated directly (1):
- HMI1 (ATP-dependent 3'-5' DNA helicase): enables, IEA
